Organism: Macaca mulatta
Source: Gene Ontology annotations
Aspect: molecular function
Evidence codes: IBA biological aspect of ancestor; IEA electronic annotation; ISS sequence or structural similarity

Genes annotated directly (9):
- TGFB2: enables, ISS; IEA
- TGFB3: enables, IEA; ISS
- TGFB1: enables, IEA; ISS
- TGFBR3: enables, IBA; IEA
- ENG (endoglin): enables, IEA
- LRG1 (leucine rich alpha-2-glycoprotein 1): enables, IBA; IEA
- TGFBR1: enables, IEA
- AMH (anti-Mullerian hormone): enables, IEA
- TGFBR3L: enables, IBA

GO term: type II transforming growth factor beta receptor binding
Binding to a type II transforming growth factor beta receptor.
Identifier: GO:0005114
Synonyms: TGF-beta type II binding; transforming growth factor beta receptor type II binding; type II TGF-beta binding
Parent terms: is a transforming growth factor beta receptor binding
